PLK1
Homo sapiens, Harmonizome dataset KEA Substrates of Kinases

polo-like kinase 1.  (NCBI Entrez Gene Database, 5347)

Link: http://www.ncbi.nlm.nih.gov/gene/5347
Set type: kinase
Association: substrate-kinase associations from low-throughput or high-throughput phosphoproteomics data
Measurement: association by data aggregation

Genes (84):
- ANAPC1 (anaphase promoting complex subunit 1)
- ANAPC4 (anaphase promoting complex subunit 4)
- ANAPC7 (anaphase promoting complex subunit 7)
- ASPM (assembly factor for spindle microtubules)
- ATXN10 (ataxin 10)
- AXIN1 (axin 1)
- BCL2L1 (BCL2 like 1)
- BIRC5 (baculoviral IAP repeat containing 5)
- BIRC6 (baculoviral IAP repeat containing 6)
- BORA (BORA aurora kinase A activator)
- BRCA2 (BRCA2 DNA repair associated)
- BUB1 (BUB1 mitotic checkpoint serine/threonine kinase)
- BUB1B (BUB1 mitotic checkpoint serine/threonine kinase B)
- CCNB1 (cyclin B1)
- CCNT1 (cyclin T1)
- CDC16 (cell division cycle 16)
- CDC23 (cell division cycle 23)
- CDC25C (cell division cycle 25C)
- CDC27 (cell division cycle 27)
- CDC6 (cell division cycle 6)
- CDS1 (CDP-diacylglycerol synthase 1)
- CENPU (centromere protein U)
- CEP55 (centrosomal protein 55)
- CHEK2 (checkpoint kinase 2)
- CLIP1 (CAP-Gly domain containing linker protein 1)
- CLSPN (claspin)
- CTNNB1 (catenin beta 1)
- DCTN1 (dynactin subunit 1)
- DVL2 (dishevelled segment polarity protein 2)
- ECT2 (epithelial cell transforming 2)
- ERCC6L (ERCC excision repair 6 like DNA helicase)
- ESPL1 (extra spindle pole bodies like 1, separase)
- FADD (Fas associated via death domain)
- FBXO5 (F-box protein 5)
- GORASP1 (golgi reassembly stacking protein 1)
- GTSE1 (G2 and S-phase expressed 1)
- HSF1 (heat shock transcription factor 1)
- IKBKB (inhibitor of nuclear factor kappa B kinase subunit beta)
- IRS1 (insulin receptor substrate 1)
- KAT7 (lysine acetyltransferase 7)
- KIF23 (kinesin family member 23)
- KIZ (kizuna centrosomal protein)
- MAD1L1 (mitotic arrest deficient 1 like 1)
- MAP9 (microtubule associated protein 9)
- MDM2 (MDM2 proto-oncogene)
- MYT1 (myelin transcription factor 1)
- NEDD1 (NEDD1 gamma-tubulin ring complex targeting factor)
- NINL (ninein like)
- NPM1 (nucleophosmin 1)
- NUDC (nuclear distribution C, dynein complex regulator)
- OPTN (optineurin)
- PCNT (pericentrin)
- PIN1 (peptidylprolyl cis/trans isomerase, NIMA-interacting 1)
- PINX1 (PIN2 (TERF1) interacting telomerase inhibitor 1)
- PITPNM1 (phosphatidylinositol transfer protein membrane associated 1)
- PKMYT1 (protein kinase, membrane associated tyrosine/threonine 1)
- PLEKHG6 (pleckstrin homology and RhoGEF domain containing G6)
- PLK1 (polo like kinase 1)
- PRC1 (protein regulator of cytokinesis 1)
- PSMA4 (proteasome 20S subunit alpha 4)
- PTEN (phosphatase and tensin homolog)
- PTPN1 (protein tyrosine phosphatase non-receptor type 1)
- RACGAP1 (Rac GTPase activating protein 1)
- RAD51 (RAD51 recombinase)
- RAN (RAN, member RAS oncogene family)
- RAP1GAP (RAP1 GTPase activating protein)
- SGO1 (shugoshin 1)
- SNCA (synuclein alpha)
- SNCB (synuclein beta)
- SRI (sorcin)
- SUGT1 (SGT1 assembly cochaperone of MIS12 kinetochore complex)
- TERF1 (telomeric repeat binding factor 1)
- TEX14 (testis expressed 14, intercellular bridge forming factor)
- TOP2A (DNA topoisomerase II alpha)
- TOPORS (TOP1 binding arginine/serine rich protein, E3 ubiquitin ligase)
- TP53 (tumor protein p53)
- TP73 (tumor protein p73)
- TPT1 (tumor protein, translationally-controlled 1)
- TRIOBP (TRIO and F-actin binding protein)
- TSC1 (TSC complex subunit 1)
- TUBB (tubulin beta class I)
- VIM (vimentin)
- WEE1 (WEE1 G2 checkpoint kinase)
- YY1 (YY1 transcription factor)
